response to fluid shear stress
Rattus norvegicus, Gene Ontology annotations

Any process that results in a change in state or activity of a cell or an organism (in terms of movement, secretion, enzyme production, gene expression, etc.) as a result of a fluid shear stress stimulus. Fluid shear stress is the force acting on an object in a system where the fluid is moving across a solid surface.

Identifier: GO:0034405
Parent terms: is a response to stress
Child terms with annotated genes: response to laminar fluid shear stress (17); cellular response to fluid shear stress (25)
Aspect: biological process
Evidence codes: IEP expression pattern; ISO sequence orthology

Genes annotated directly (4):
- Csf2 (colony stimulating factor 2): involved in, IEP PMID:15010288
- F3 (coagulation factor III, tissue factor): involved in, IEP PMID:9974408
- Gja1 (gap junction protein, alpha 1): involved in, IEP PMID:15558296
- Pdgfrb (platelet derived growth factor receptor beta): involved in, IEP PMID:12738619

Genes annotated directly: involved in, ISO (5):
Cited2 Akt1 Gpr68 P2rx4 Nos3

Genes annotated directly: acts upstream of or within, ISO (4):
Ift88, Pkd1, Abcc1, P2rx7

Further genes annotated to more specific terms (36):
Smad7 Ptk2b Ace Serpine1 Klf4 Mapk7 Ets1 Ncf2 Has2 Smad6 Mir92a1 Tgfb3 Mmp2 Adam9 Ptgs2 Xbp1 Mtss1 Mmp13 Tgfb2 Plec Tgfb1 Tfpi2 Spp1 Socs5 Hdac3
Hdac5 Abca1 Mef2c Plau Src Ca2 Klf2 Nfe2l2 Ass1 Mmp1 Mir92a2
